Relations of Homo sapiens CLEC9A in curated interaction databases, through Pathway Commons

CLEC9A interacts with RNF41 (BioGRID) [PMID 33264090].